Life stage: L1-L2d lethargus Ce
Species: Caenorhabditis elegans
Database: WormBase development annotations
Description: The stage during L1-L2d molt when an animal becomes lethargic, ceases pharyngeal pumping and synthesizes new cuticle under the old.
Identifier: WBls:0000044
Parent terms: is a occurrent; is a C. elegans life stage occurring during larval stage; part of L1-L2d molt Ce

Genes expressed at this stage (1):
- aak-2 (5'-AMP-activated protein kinase catalytic subunit alpha-2): WBPaper00041788
